Disease: sensorineural hearing loss
Species: Mus musculus
Database: Rat Genome Database disease ontology annotations
Description: An inner ear disease that is characterized by hearing loss resulting from damage to the cochlea, auditory nerve and/or brainstem.
Identifier: DOID:10003
Synonyms: central hearing loss; cochlear hearing loss; perceptive deafness; perceptive hearing loss; perceptive hearing loss or deafness; sensorineural deafness
Parent terms: is a inner ear disease; is a Hearing Loss
Child terms with annotated genes: Usher syndrome (32); autosomal dominant nonsyndromic deafness (73); autosomal recessive nonsyndromic deafness (108); X-linked nonsyndromic deafness (9); Bart-Pumphrey syndrome (1); Bjornstad syndrome (1); Athabaskan brainstem dysgenesis syndrome (1); Brown-Vialetto-Van Laere syndrome (3); Townes-Brocks syndrome (2); autosomal dominant cerebellar ataxia, deafness and narcolepsy (1); cortical deafness (35); EAST syndrome (1); MYH-9 related disease (3); Pendred syndrome (6); Griscelli syndrome (3); hypoparathyroidism-deafness-renal disease syndrome (1); combined pituitary hormone deficiency 3 (2); autosomal recessive distal renal tubular acidosis 3 with or without sensorineural hearing loss (2); early-childhood-onset neurodegeneration with retinitis pigmentosa, sensorineural hearing loss, and demyelinating peripheral neuropathy (1); otospondylomegaepiphyseal dysplasia, autosomal recessive (2); autosomal recessive spinocerebellar ataxia 19 (1); Heimler syndrome 1 (4); split hand-foot malformation 1 with sensorineural hearing loss (1); ocular albinism with sensorineural deafness (1); thiamine-responsive megaloblastic anemia syndrome (1); Donnai-Barrow syndrome (1); Bartter disease type 4A (1); Bartter disease type 4b (3); Charcot-Marie-Tooth disease type 1E (2); Charcot-Marie-Tooth disease type 2J (1); Charcot-Marie-Tooth disease X-linked recessive 4 (1); dilated cardiomyopathy 1J (1); Wolfram syndrome 2 (1); uveal coloboma-cleft lip and palate-intellectual disability (1); histiocytosis-lymphadenopathy plus syndrome (1); craniofacial-deafness-hand syndrome (1); Vohwinkel syndrome (1); dominant optic atrophy plus syndrome (1); palmoplantar keratoderma-deafness syndrome (2); Marshall syndrome (1); corneal dystrophy-perceptive deafness syndrome (1); DOORS syndrome (4); high myopia-sensorineural deafness syndrome (1); Ayme-Gripp syndrome (1); aminoglycoside-induced deafness (1); autosomal-mitochondrial sensorineural deafness (3); spondyloepiphyseal dysplasia, sensorineural hearing loss, intellectual developmental disorder, and Leber congenital amaurosis (1); Johanson-Blizzard syndrome (1); De Hauwere syndrome (2); Keratoderma-Ichthyosis-Deafness Syndrome, Autosomal Recessive (1); Chudley-Mccullough syndrome (2); Presbycusis (19); Distal Renal Tubular Acidosis 2 with Progressive Nerve Deafness (1); Cutis Verticis Gyrata, Retinitis Pigmentosa, and Sensorineural Deafness (1); Deafness-Infertility Syndrome (2); Hearing Loss, Noise-Induced (58); Perrault Syndrome 1 (7); Familial Visceral Neuropathy 2, Autosomal Recessive (1); Sudden Hearing Loss (18); Hittner Hirsch Kreh Syndrome (3)
Evidence codes: IAGP association of genotype and phenotype; IDA direct assay; IEP expression pattern; IMP mutant phenotype; ISO sequence orthology

Genes annotated directly (273):
- Tspear: ISO from ClinVar PMID:25741868
- Alg1: ISO from ClinVar PMID:17576681
- Cib2: ISO from ClinVar PMID:25741868
- mt-Tl1: ISO from ClinVar PMID:10799437
- Cask: ISO from ClinVar PMID:18414213
- Mecom: ISO from ClinVar PMID:25741868
- Eya4: ISO PMID:15735644
- Ddx3x: ISO from ClinVar PMID:25741868
- Slc52a2 (solute carrier protein 52, member 2): ISO from ClinVar PMID:25741868
- Spg11: ISO from ClinVar PMID:18079167
- Gjb2: ISO from ClinVar PMID:10049954; ISO from CTD PMID:15091236; ISO PMID:23827367; 2 more
- Flna: ISO from ClinVar PMID:25741868
- Ep300: ISO from ClinVar PMID:25741868
- Tbc1d24: ISO from ClinVar PMID:23526554
- Crebbp: ISO from ClinVar PMID:25741868
- Fgf3: ISO from CTD PMID:17656375; ISO from ClinVar PMID:25432227
- Lrp5: ISO from ClinVar PMID:25741868
- Gsdme: ISO from ClinVar PMID:25741868; ISO PMID:9771715
- Gabra1: ISO from ClinVar PMID:28492532
- Tafazzin: ISO from ClinVar PMID:25741868
- Echs1: ISO from ClinVar PMID:25741868
- Mbl2: susceptibility, ISO PMID:23246423
- Kl: IMP PMID:21167925
- Gjb3: ISO from CTD PMID:11309368; ISO from ClinVar PMID:11309368
- Lrsam1: ISO from ClinVar PMID:25741868
- Foxi1: ISO from ClinVar PMID:25741868
- Whrn: IDA PMID:12833159; ISO from ClinVar PMID:21569298
- Myh14: ISO PMID:15015131; ISO from ClinVar PMID:25741868
- Strc: ISO from ClinVar PMID:22147502
- Bard1: ISO from ClinVar PMID:25741868
- Actg1: ISO from ClinVar PMID:13680526
- Huwe1: ISO from ClinVar PMID:25741868
- Fga: ISO from ClinVar PMID:25741868
- Gfm2: ISO from ClinVar PMID:28492532
- Cd19: ISO from ClinVar PMID:25741868
- Cacna1d: ISO from ClinVar PMID:26680202
- Atp1a3: ISO from ClinVar PMID:24468074
- Clcnka: ISO PMID:15044642
- Hars2: ISO from ClinVar PMID:25741868
- Kmt2d: ISO from ClinVar PMID:16199547
- Arid1b: ISO from ClinVar PMID:17576681
- Carmil1: ISO from ClinVar PMID:25741868
- Col11a1: ISO from ClinVar PMID:25741868
- Gfer: ISO from ClinVar PMID:25741868; ISO from ClinVar PMID:28492532
- Nefl (neurofilament, light polypeptide): ISO from ClinVar PMID:12477167
- Efl1: ISO from ClinVar PMID:25741868
- Ski (ski proto-oncogene): ISO from ClinVar PMID:28492532
- Brf1: ISO from ClinVar PMID:25741868
- Polg: ISO from ClinVar PMID:11555352
- Diaph1: ISO from ClinVar PMID:28492532 | susceptibility, ISO PMID:9360932
- Slc25a42: ISO from ClinVar PMID:25741868
- Tbx1: ISO from ClinVar; ISO PMID:32110744
- Utp20: ISO from ClinVar PMID:25741868
- Smad3: ISO from ClinVar PMID:25741868
- Brca2: ISO from ClinVar PMID:21218378
- Nefh: ISO from ClinVar PMID:17576681
- Col12a1: ISO from ClinVar PMID:25741868
- Scn2a: ISO from ClinVar PMID:25741868
- Ngf: ISO PMID:14587217
- Snx14: ISO from ClinVar PMID:25439728
- Kif1a: ISO from ClinVar PMID:25741868
- Usp31: ISO from ClinVar PMID:25741868
- Pjvk: ISO from ClinVar PMID:16804542
- Ush1g: ISO from ClinVar PMID:25741868
- Hcn4: ISO from ClinVar PMID:25741868
- Prkcb (protein kinase C, beta): ISO from ClinVar PMID:27329761
- Cftr: ISO from ClinVar PMID:10376575
- Col11a2: ISO from CTD PMID:16637051; ISO from ClinVar PMID:25741868
- Lig3: ISO from ClinVar PMID:25741868
- Otogl: ISO from ClinVar PMID:17576681
- Mbtps2: ISO from ClinVar PMID:25741868
- Kmo: ISO from ClinVar PMID:25741868
- Tnrc6b: ISO from ClinVar PMID:25741868
- Asah1: ISO from ClinVar PMID:24164096
- Apc: ISO from ClinVar PMID:28492532
- mt-Tv: ISO from ClinVar PMID:31965079
- Atp1b1: ISO PMID:23827367
- Myo15a (myosin XVA): ISO from ClinVar PMID:12408074
- Tmc1: ISO PMID:11850618; ISO from ClinVar PMID:24033266
- Pex6: ISO from ClinVar PMID:15542397
- Tango2: ISO from ClinVar PMID:25741868
- Lztr1: ISO from ClinVar PMID:25741868
- Kcnq4: ISO PMID:10369879; ISO from ClinVar PMID:25741868
- Espn: ISO from ClinVar PMID:25741868
- Ncoa3: ISO from ClinVar PMID:30311386
- Col2a1: ISO from CTD PMID:16189708; ISO from ClinVar PMID:25741868
- Kcnj10: ISO PMID:23827367; ISO from ClinVar PMID:32581362
- Bdnf: IEP PMID:20598895
- Acox1: ISO from ClinVar PMID:25741868
- Myh9: ISO from ClinVar PMID:25741868 | disease progression, ISO PMID:26226608
- Col4a3: ISO from ClinVar PMID:25741868
- Slc29a3: ISO from ClinVar PMID:18940313
- Capn5 (calpain 5): ISO from ClinVar PMID:28492532
- Pus7: ISO from ClinVar PMID:25741868
- Rtn4ip1: ISO from ClinVar PMID:25741868
- Chrnb2 (cholinergic receptor nicotinic beta 2 subunit): ISO from ClinVar PMID:26467025
- Pqbp1: ISO from ClinVar PMID:25741868
- Ptpn11: ISO from ClinVar PMID:11992261
- Fgfr3: ISO from ClinVar PMID:10053006
- Gjc3: IMP PMID:16481432
- Qrich1: ISO from ClinVar PMID:25741868
- Cdc14a: ISO from ClinVar PMID:25741868
- Prps1: ISO from ClinVar PMID:25182139
- Cat: ISO PMID:15109710
- Tecta: ISO from ClinVar PMID:20947814; ISO PMID:9590290; ISO PMID:9949200
- Col1a2: ISO from ClinVar PMID:16786509
- Haao: ISO from ClinVar PMID:25741868
- Slc26a4: ISO from ClinVar PMID:10190331; ISO from CTD PMID:15279074
- Smpd4: ISO from ClinVar PMID:25741868
- Impdh2 (inosine monophosphate dehydrogenase 2): ISO from ClinVar PMID:25741868
- Sacs (sacsin): ISO from ClinVar PMID:25741868
- Wfs1: ISO from ClinVar PMID:10521293; ISO PMID:11709537; ISO PMID:12107816; 1 more
- Man2b1: ISO from ClinVar PMID:15035660
- Plscr4: ISO from ClinVar PMID:25741868
- Tcf19: ISO from ClinVar PMID:25741868
- Myo3a: ISO from ClinVar PMID:12032315
- Sox9: ISO from ClinVar PMID:25741868
- Tmie: ISO from ClinVar PMID:16389551
- Myo1a: ISO PMID:12736868
- Marveld2: ISO from ClinVar PMID:25741868
- Letm1: ISO from ClinVar PMID:25741868
- Rrm2b: ISO from ClinVar PMID:21951382
- Jag1: ISO from ClinVar PMID:25741868
- Septin9: ISO from ClinVar PMID:16186812
- Nlrp3 (NLR family, pyrin domain containing 3): ISO from ClinVar PMID:11687797
- Cox18: ISO from ClinVar PMID:25741868
- Col4a4: ISO from ClinVar PMID:25741868
- Ptprq: ISO from ClinVar PMID:25741868
- Ryr3: ISO from ClinVar PMID:28492532
- Atp8a2: ISO from ClinVar PMID:28492532
- Srrt: ISO from ClinVar PMID:25741868
- mt-Th (tRNA histidine, mitochondrial): ISO from ClinVar PMID:31965079
- Myo7a: ISO from ClinVar PMID:15300860; ISO PMID:24194196
- Unc45a: ISO from ClinVar PMID:28492532
- Col4a5: ISO from ClinVar PMID:17576681
- Col5a1: ISO from ClinVar PMID:19344236
- Ercc4: ISO from ClinVar PMID:20221251
- Myh7b: ISO from ClinVar PMID:28492532
- Ggps1: ISO from ClinVar PMID:25741868
- Mpo: ISO from ClinVar PMID:15108282
- H2-Q4: ISO PMID:2909230
- Atp1a1: ISO PMID:23827367
- Tmco1: ISO from ClinVar PMID:25741868
- Rbbp5: ISO from ClinVar PMID:25741868
- Ifng: ISO PMID:15937357; ISO PMID:19684145
- Sugct: ISO from ClinVar PMID:18925613
- Smc1a: ISO from ClinVar PMID:20635401
- Itga2: ISO PMID:22948415
- Abcc6: ISO from ClinVar PMID:11536079
- Mme (membrane metallo endopeptidase): ISO from ClinVar PMID:25741868
- Gata4: ISO from ClinVar PMID:25741868
- Ptgds: ISO PMID:23827367
- Phex: IAGP PMID:15029877
- Irx5: ISO from CTD PMID:22581230
- Eps8: ISO from ClinVar PMID:25741868
- Pou3f4: ISO from ClinVar PMID:19671658
- Ticam1: ISO from ClinVar PMID:25741868
- Ndufaf6: ISO from ClinVar PMID:25741868
- Slc2a10: ISO from ClinVar PMID:17935213
- Tubb4b: ISO from ClinVar PMID:25741868
- Ctsc: ISO from ClinVar PMID:28492532
- Gata3 (GATA binding protein 3): ISO PMID:10935639; ISO from ClinVar PMID:11389161
- Plec (plectin): ISO from ClinVar PMID:25741868
- H2-Eb1: susceptibility, ISO PMID:8712634
- H1f4 (H1.4 linker histone, cluster member): ISO from ClinVar PMID:23945933
- Top3a: ISO from ClinVar PMID:25741868
- Tnf (tumor necrosis factor): ISO PMID:16988499; ISO PMID:19684145; ISO PMID:23165380
- Cntnap1: ISO from ClinVar PMID:25741868
- Pla2g6: ISO from ClinVar PMID:16783378
- Slc12a2: ISO PMID:23827367; ISO from ClinVar PMID:25741868
- Twnk (twinkle mtDNA helicase): ISO from ClinVar PMID:11431692
- Slc26a5: IEP PMID:19363478
- Atp6v0a4: ISO from ClinVar PMID:25741868
- Ctcf: ISO from ClinVar PMID:25741868
- Otof: ISO from ClinVar PMID:12525542
- Loxl3: ISO from ClinVar PMID:25741868
- Lonp1: ISO from ClinVar PMID:25741868
- Tsc2: ISO from ClinVar PMID:25741868
- Emc1: ISO from ClinVar PMID:25741868
- Afg2a: ISO from ClinVar PMID:25741868
- Apoe: susceptibility, ISO PMID:17454231
- Sema3d: ISO from ClinVar PMID:27876815
- Bsnd: ISO PMID:11687798
- Actb: ISO from ClinVar PMID:12325076; ISO from CTD PMID:16685646
- Atrx: ISO from ClinVar PMID:23352163
- Ankrd11: ISO from ClinVar PMID:25741868
- Il2: ISO PMID:9693304
- Opa3: ISO from ClinVar PMID:25741868
- Bcap31: ISO from ClinVar; ISO PMID:24011989
- Ercc8: IMP PMID:25762674
- Lrpprc: ISO from ClinVar PMID:25741868
- Triobp: ISO from ClinVar PMID:28492532
- Rhoa: ISO from ClinVar PMID:25741868
- mt-Ta: ISO from ClinVar PMID:31965079
- Myo6: ISO PMID:11468689; ISO from ClinVar PMID:25741868
- mt-Cytb (cytochrome b, mitochondrial): ISO from ClinVar PMID:28027978
- Dpt: ISO from ClinVar PMID:27876815
- Lrp2: ISO from CTD PMID:17632512; ISO from ClinVar PMID:24406863
- Atp13a2: ISO from ClinVar PMID:25741868
- Scp2: ISO from ClinVar PMID:25741868
- Stx4a: ISO from ClinVar PMID:30311386
- Atp7b: ISO from ClinVar PMID:10453196
- Lama1 (laminin, alpha 1): ISO from ClinVar PMID:16199547
- Edn3: ISO from ClinVar PMID:25741868
- Tmprss3: ISO PMID:11137999; ISO from ClinVar PMID:11424922
- Kcnj16: ISO from ClinVar PMID:25741868
- Cpt2: ISO from ClinVar PMID:10090476
- Ttn: ISO from ClinVar PMID:22335739
- Mccc2: ISO from ClinVar PMID:25741868
- Msrb3: ISO from ClinVar PMID:28492532
- Mpz: ISO from ClinVar PMID:12805115
- Wdr45: ISO from ClinVar PMID:23176820
- Alms1: ISO from ClinVar PMID:28492532
- Oxr1: ISO from ClinVar; ISO from ClinVar PMID:36130215
- Ildr1: ISO from ClinVar PMID:21255762
- Fadd (Fas associated via death domain): ISO from CTD PMID:17656375
- F2 (coagulation factor II): ISO PMID:17334320; ISO PMID:18636032
- H2-M2: ISO PMID:15855027
- Cbs: ISO from ClinVar PMID:10363126
- Prdm16: ISO from ClinVar PMID:24033266
- P2rx2: ISO from ClinVar PMID:28492532
- Pdzd7: ISO from ClinVar PMID:25741868
- Kcnq1: ISO from ClinVar PMID:1584047
- Slc52a3: ISO from ClinVar PMID:21512156
- Pten: ISO from ClinVar PMID:21194675
- Opa1: ISO from ClinVar PMID:25741868
- Pax3: ISO from ClinVar PMID:1347148; ISO from ClinVar PMID:20127975
- Braf: ISO from ClinVar PMID:17704260
- Clpp: ISO from ClinVar PMID:25741868
- Pogz: ISO from ClinVar PMID:25741868
- Ifnar1: ISO from ClinVar PMID:28492532
- Fgfr2: ISO from ClinVar PMID:25741868
- Tert: ISO from ClinVar PMID:15814878
- Gpsm2 (G-protein signalling modulator 2 (AGS3-like, C. elegans)): ISO PMID:20602914; ISO PMID:21348867
- Ercc6: IMP PMID:25762674; ISO from ClinVar PMID:25741868
- Col9a3: ISO from ClinVar PMID:25741868
- Tlk2: ISO from ClinVar PMID:28492532
- Gipc3: ISO from ClinVar; ISO from ClinVar PMID:23510777
- Ush1c: IMP PMID:20211154; ISO from ClinVar PMID:10973247 | susceptibility, ISO PMID:10973247
- Unc80: ISO from ClinVar PMID:25741868
- Sod2: ISO PMID:15109710
- Col9a1: ISO from CTD PMID:16909383; ISO from ClinVar PMID:25741868
- Kmt2c (lysine (K)-specific methyltransferase 2C): ISO from ClinVar PMID:25741868
- Rab3a: ISO from ClinVar PMID:25741868
- Aldh18a1: ISO from ClinVar PMID:28492532
- Trnt1: ISO from ClinVar PMID:28492532
- Tanc2: ISO from ClinVar PMID:25741868
- Brip1: ISO from ClinVar PMID:16280053
- Ednrb: ISO PMID:21915282
- Zbtb20: ISO from ClinVar PMID:25741868
- Mpzl2: ISO from ClinVar PMID:25741868
- Trrap: ISO from ClinVar PMID:25741868
- Zmynd11: ISO from ClinVar PMID:25217958
- Atoh1: ISO from ClinVar PMID:25741868
- Stk11: ISO from ClinVar PMID:25741868
- Spns2: ISO from ClinVar PMID:25741868
- Trpv4: ISO from ClinVar PMID:28492532
- Mitf: ISO from ClinVar PMID:20127975
- F5: ISO PMID:16015153; ISO PMID:17334320
- Loxhd1: ISO from ClinVar PMID:24033266
- Cdh23: ISO from ClinVar PMID:11138009
- Src: treatment, ISO PMID:24472721
- Ush2a (usherin): ISO from ClinVar PMID:10729113
- mt-Co1: ISO from ClinVar PMID:15647368
- Chd7: ISO from ClinVar PMID:16400610
- Htra1: ISO from ClinVar PMID:25741868
- Otog: ISO from ClinVar PMID:24033266
- Wdr44: ISO from ClinVar PMID:25741868
- Gli2: ISO from ClinVar PMID:28492532
- Cln8: ISO from ClinVar PMID:28492532
- Cnot3 (CCR4-NOT transcription complex, subunit 3): ISO from ClinVar PMID:25741868
- Stra6: ISO from ClinVar PMID:19839040
- Atp2b2: ISO from ClinVar PMID:25741868

Genes annotated directly: IAGP from MouseDO (4):
- Gas2 (growth arrest specific 2)
- Slc7a14 (solute carrier family 7 (cationic amino acid transporter, y+ system), member 14)
- Slc7a8 (solute carrier family 7 (cationic amino acid transporter, y+ system), member 8)
- Slitrk6 (SLIT and NTRK-like family, member 6)

Genes annotated directly: ISO from ClinVar (43):
- Papss1 (3'-phosphoadenosine 5'-phosphosulfate synthase 1)
- Gldc (glycine decarboxylase)
- Clcn3 (chloride channel, voltage-sensitive 3)
- Hspb1 (heat shock protein family B (small) member 1)
- Ripor2 (RHO family interacting cell polarization regulator 2)
- Igf1r (insulin-like growth factor I receptor)
- Pik3ca (phosphatidylinositol-4,5-bisphosphate 3-kinase catalytic subunit alpha)
- Otoa (otoancorin)
- Vps13b (vacuolar protein sorting 13B)
- Lmx1a (LIM homeobox transcription factor 1 alpha)
- Gabrr2 (gamma-aminobutyric acid type A receptor subunit rho 2)
- Hnrnpu (heterogeneous nuclear ribonucleoprotein U)
- Dnm1 (dynamin 1)
- Fitm2 (fat storage-inducing transmembrane protein 2)
- Myo1f (myosin IF)
- Dhx30 (DExH-box helicase 30)
- Ash1l (ASH1 like histone lysine methyltransferase)
- Kdm5b (lysine demethylase 5B)
- Phf7 (PHD finger protein 7)
- Kif16b (kinesin family member 16B)
- Pls1 (plastin 1 (I-isoform))
- Ophn1 (oligophrenin 1)
- Ddx11 (DEAD/H box helicase 11)
- Nfia (nuclear factor I/A)
- Bdp1 (B double prime 1, subunit of RNA polymerase III transcription initiation factor IIIB)
- Adprs (ADP-ribosylserine hydrolase)
- Grin2d (glutamate receptor, ionotropic, NMDA2D (epsilon 4))
- Prickle3 (prickle planar cell polarity protein 3)
- Grhl2 (grainyhead like transcription factor 2)
- Slc17a5 (solute carrier family 17 (anion/sugar transporter), member 5)
- Gcc2 (GRIP and coiled-coil domain containing 2)
- Oxa1l (oxidase assembly 1-like)
- Chmp2b (charged multivesicular body protein 2B)
- Afg2b (AFG2 AAA ATPase homolog B)
- Col27a1 (collagen, type XXVII, alpha 1)
- Pcx (pyruvate carboxylase)
- Gab1 (growth factor receptor bound protein 2-associated protein 1)
- Crym (crystallin, mu)
- Atad3a (ATPase family, AAA domain containing 3A)
- Utrn (utrophin)
- Syne4 (spectrin repeat containing, nuclear envelope family member 4)
- Med13 (mediator complex subunit 13)
- Taf1 (TATA-box binding protein associated factor 1)

Shown not to apply (2):
- F5 : no association, ISO PMID:16572609
- F2 : no association, ISO PMID:16572609

Further genes annotated to more specific terms (237):
Ptger4, Mir130b, Foxa2, Fdxr, Igf1, Puf60, Pon2, Hoxa1, Kif5a, Fmn1, Epha10, Togaram2, Nmnat1, Dgkq, Serpinb6a, Mtr, Mir331, Zfhx4, Cryl1, Gpx3, Slc4a11, Lta, Kitl, Naa80, Mir339,
Gjb6, Myo5a, Sema3e, Pmp2, Eps8l2, Cnksr1, Cacna1a, Cd151, Hgf, Gstt1, Arsg, Psap, Atp6v1b1, Dap3, Calb1, Trio, Mmp1a, Ryr1, Rab27a, Pex26, Fshr, Trp63, Nos3, Crx, Tomt,
Mir381, Dmxl2, Ogg1, Gpn2, Il6, Map1b, Tprn, Maf, Mcm2, Dspp, Ppip5k2, Gprasp2, Pde1c, Mir107, Mlph, Vps33b, Slc4a7, Mmp1b, Mrpl49, Clrn1, Notch3, Coasy, Sirt3, Mir10a, Cldn9,
Cabp2, Ubr1, Iars2, Kif11, Mir532, Dnmt1, Usp48, Gjb4, Aqp4, mt-Ts1, Atp6v1c1, Bcs1l, Prom1, mt-Ts2, Adcy1, Mfn2, Sdhd, Mir674, Gm17455, Scd3, Hars1, Atp11a, Smpx, Coch, Edn1,
Nr3c1, Diablo, Cd164, Rai1, Foxc1, 2700049A03Rik, Minar2, Rab33a, Gsk3b, Slc19a2, Pou4f3, Adgrv1, Pkhd1l1, Lhfpl5, Hspa1b, Slc4a1, Hsd17b4, Tnc, Elmod3, Cntn1, Kars1, Wbp2, Rdx, Dlx5, Coq8a,
Nars2, Ror1, Fbn1, Sod1, Dysf, Tubb1, Gad1, Col4a6, Ceacam16, Mir186, Diaph3, Sell, Trmu, Eif4ebp3, Ccdc40, Hspa1a, Cfi, mt-Rnr1, Arc, Greb1l, Aifm1, Mir200c, Clic5, Ecscr, Slc17a8,
Icam1, Gja1, Cep250, Pmp22, Camk2a, Grap, Prph2, Pex1, Cldn14, Ccdc50, Tmem43, Mir183, Tyr, Tmtc4, Dact1, Gap43, Proc, Rest, Serpine1, mt-Tk, Osbpl2, Abcc1, Mir429, Mmp7, Tjp2,
Nf1, Taok1, Thoc1, Slc44a4, Cisd2, Gatad1, Lmna, Tmem132e, Cdh2, Yap1, Pi4kb, Esrrb, Mir325, Ccr2, Met, Lhx3, Klc4, Nat2, Nob1, Gpr156, Mir30d, Sptb, Ccl2, Mir190b, Mir99b,
Mir96, Cep135, Mir146b, Grxcr1, Hspa1l, Kcne1, Camk2b, Cdh1, Manf, Homer2, Il1r2, Dcdc2a, Esrp1, Clrn2, Cdkn1a, Six1, Pnpla8, Il4ra, Gstm1, Tmtc2, Pitx2, Timm8a1, Clcnkb, S1pr2, Grxcr2,
Mir30e, Kifbp, Hif1a, Sall1, Erbb2, H2-Aa, Hdac6, Mthfr, Pcdh15, Pnpt1, Catsper2, Slc9a1
